Organism: Homo sapiens
Source: KEA3, GTEx.coexp library
Content: genes co-expressed with the kinase across GTEx samples

Co-expressed genes (300):
GMIP, TREX1, TMEM154, SEMA3F-AS1, SIPA1, MCM9, TEN1, ADAM8, METRNL, MED15, STX10, CARD11, INE1, FXYD5, GRAP2, RELB, STXBP2, MDM4, PYCARD, ABI3, AKNA, HELZ2, WDR55, CASP4, AKAP17A,
MCTP2, HLA-A, SIRT7, PSMB8-AS1, XRCC3, TRIM38, TGFB1, SH3BGRL3, DGKA, CASP10, MLKL, BRWD3, FMNL1, TCIRG1, TUT7, MTMR3, TAGAP, PTPN6, APOBEC3D, TRIM25, ARHGAP4, CCDC88C, TBC1D22A, CD6, PARP8,
TNFRSF18, UBASH3A, LPAR2, RABEP2, CYTH1, TBC1D10C, ISG20, PGLS, MTA2, RFXANK, ZNF217, KLRB1, PTPRCAP, NLRC5, CYBA, FGD3, CASP8, DOCK2, BRMS1, ARHGAP9, BTG1, POLM, AOAH, ARAP1, ANKRD13D,
CARD16, PRR14, GPSM3, RASAL3, PSMB9, CD37, PHF12, CD96, ELF4, TRAF3IP3, PSMB8, IRAK4, ADPGK, CNOT6L, C14orf93, RHBDF2, RNF44, SASH3, PTBP3, GPR132, EMB, CD3E, CASP1, CD300A, GPR108,
HCP5, RUNX3, IKZF1, HLA-E, NRM, STAT6, BTN3A1, HSH2D, BTN3A3, TMC6, PSME1, ACAP1, IL2RG, KAT6A, INTS4, SLFN12L, NECAP2, STX4, HLA-B, CMTM7, GRK2, ASCL2, PIK3R5, PARP12, RNF135,
ZNF700, CSK, MEF2B, GNB2, TBX21, SART1, MPZL3, REL, CLEC2B, ZAP70, CLN3, NOTCH1, SAP25, TIGIT, FCHSD1, RAB8A, LY9, UNC93B1, CD247, ZNF586, RAD9A, LIMD2, LINC00649, TSPAN14, ARHGEF1,
TNFRSF14, TLE3, HCAR2, NOD2, MPIG6B, MFNG, STX5, TET2, AP5Z1, ARHGAP45, SH3BP1, ARHGAP25, PRKCD, LSP1, KLRK1, NDST2, ELF1, FERMT3, STK17B, PSD4, ERICH1, PLK3, NBEAL2, NADSYN1, PATL2,
SP140L, SH2D3A, UNC13D, N4BP1, LITAF, FAM110A, TMC8, LTB4R, KDM5A, PARVG, SYK, TXK, STK10, LCK, HCST, SIRPG, IKBKB, MARK2, B4GALT3, SNORD35B, RNASEK, CD7, CD99P1, CPNE1, CORO7,
ZNF276, RAC2, PCED1B-AS1, TOP3B, APH1A, RPS6KB2, MAN2B1, TYK2, BLOC1S3, THEMIS2, OTULIN, CD3D, ITGAL, TAP1, RASSF1, SHISAL2A, ITGB2-AS1, CXorf38, USF1, SCML4, PTBP1, ITK, MAP3K1, TEPSIN, TRADD,
IRF3, ZBP1, LINS1, DENND2D, TAP2, ARHGAP30, GATAD2A, OGFR, TBC1D10A, CDC42SE1, FKBP15, SBNO2, CD2, LIMK2, BTN3A2, TMEM179B, RIPK3, HECA, NDOR1, ATG2A, RNF166, CYTIP, PPP4C, INPP5D, PLCB2,
CASP2, NINJ1, CLIC1, STK4, PSTPIP1, CD101, CRTC2, CD5, ANXA2R, HLA-F, IL10RA, SP110, CD40LG, CLK3, TNFRSF10A, PHF11, HLA-C, VAV1, FLT3LG, LCP2, MXD3, SH3BP2, GTPBP1, WAS, SYTL3,
ATG16L2, TAGLN2, IL12RB1, HLA-DQB2, ZNF394, GGA3, OSTF1, RPL28, DENND1C, IRF7, PRKCH, TAPBP, TRABD, NFKBID, DOK2, DEDD2, MATN1-AS1, FAM193B, TAFAZZIN, DCAF15, CD244, RPS6KA1, DEF6, ALDH16A1, PYHIN1

Kinase: PRKD2 (protein kinase D2)
